Gene set: ethanol oxidation
Species: Homo sapiens
Database: Harmonizome dataset GO Biological Process Annotations 2015
Description: An ethanol metabolic process in which ethanol is converted to acetyl-CoA via acetaldehyde and acetate. (Gene Ontology, GO_0006069)
Link: http://amigo.geneontology.org/amigo/term/GO:0006069
Set type: biological process

Genes (11):
ADH4, ADH5, ALDH2, ALDH1A1, ADH1B, ADH6, ACSS2, ADH1C, ADH7, ADH1A, ACSS1
